lacrimal gland development
Rattus norvegicus, Gene Ontology annotations

The process whose specific outcome is the progression of the lacrimal gland over time, from its formation to the mature structure. The lacrimal gland produces secretions that lubricate and protect the cornea of the eye.

Identifier: GO:0032808
Parent terms: is a gland development; part of exocrine system development
Aspect: biological process
Evidence codes: IEA electronic annotation; ISO sequence orthology

Genes annotated directly (2):
- Fgf10 (fibroblast growth factor 10): acts upstream of or within, ISO | involved in, IEA; ISO
- Igsf3 (immunoglobulin superfamily, member 3): involved in, ISO

Genes annotated directly: acts upstream of or within, ISO (6):
- Fgfr2 (fibroblast growth factor receptor 2)
- Foxc1 (forkhead box C1)
- Muc19 (mucin 19, oligomeric)
- Pax6 (paired box 6)
- Sox10 (SRY-box transcription factor 10)
- Sox9 (SRY-box transcription factor 9)
